Set: NCIH1693 LUNG
Species: Homo sapiens
Database: Enrichr library Cancer Cell Line Encyclopedia
Set type: genes highly expressed in a cancer cell line relative to other lines
Resource: https://portals.broadinstitute.org/ccle/home

Genes (238):
AASDH, ACOT13, AKAP5, ALG10, ANKRD7, ANO2, ATG10, ATG5, BCAR4, BDNF-AS, BOLL, BTBD8, BTG4, C11orf65, C11orf71, C18ORF21, C1orf105, C1QTNF4, C4orf36, C5orf63, C8orf34, CCDC121, CCDC126, CCDC148, CCDC62,
CDK15, CECR7, CGRRF1, CHIC2, CLDN6, CLTC-IT1, CNTN5, COMT, COX14, COX8C, CT83, CTCFL, CYP2C8, CYP39A1, CYP7B1, DBIL5P, DCAF12L2, DKFZP434J0226, DNAI4, DNAJC28, DOCK8-AS1, DPEP3, DTNA, DUSP19, EPHX3,
ERCC8, FABP3, FAM43B, FAM53A, FFAR1, FIP1L1, FKBPL, FLJ35816, FLJ37798, FLJ39582, FNDC1, FTCDNL1, FTHL17, GCFC2, GDPD1, GLMN, GNB1L, GPATCH2L, GPR137C, GTF2B, GUSBP5, HAUS3, HHAT, HIKESHI, HS3ST2,
HSF2BP, ICMT-DT, KBTBD3, KCNS1, KGD4, KIAA1328, KLHL22, KLHL35, KRTAP4-3, LINC02901, LOC100128139, LOC100129827, LOC100131067, LOC100286844, LOC100505716, LOC100505794, LOC100505797, LOC100505905, LOC100505978, LOC100506295, LOC100506325, LOC100506327, LOC100506622, LOC100506713, LOC100506827,
LOC100506847, LOC100506963, LOC100507086, LOC100507213, LOC100507244, LOC100507283, LOC100507376, LOC170425, LOC221710, LOC254559, LOC257396, LOC283104, LOC283404, LOC284408, LOC285375, LOC285548, LOC375196, LOC387647, LOC400236, LOC400655, LOC400680, LOC440356, LOC644246, LOC645321, LOC729970,
LRRIQ3, LYRM2, LZIC, LZTR1, MAGEA10, MC5R, MCMDC2, MED15, MED7, MEIOB, MEIOC, METTL22, MIR3936HG, MKX, MRPL33, MRPL40, MRPS23, MS4A15, NRK, NSAP11, NUDCD2, NXPH2, ODAPH, ORC3, PDE6A,
PFDN1, PFN4, PKD1L2, PLEKHA8P1, POPDC1-AS1, PP14571, PPP1R1C, PRDM13, PRDM5, PRSS50, PSMD3, PSTK, PTRH2, PUS7L, PWWP3B, RAD51C, RANBP1, RBM11, RBP7, RNF212, RPAP3, RTL10, SALL3, SENP1, SETD9,
SHOC1, SIRT5, SLC16A8, SLC27A6, SLCO6A1, SNAP29, SNX14, SOX30, SPDYA, SRD5A3, SRP72, STAG3, STK31, STX19, SUN3, SYCE2, SYCP2, SYCP2L, SYT16, SYTL3, TAFA4, TANGO2, TBX1, TCAM1P, TCHH,
TDRD1, TDRD10, TDRD5, TDRD9, TDRP, TEX14, TEX36, THAP7, TMED5, TMEM14B, TMEM167A, TMEM220, TMPRSS11E, TNNT2, TNP2, TRIM23, TRMT2A, TTYH1, TUBD1, TXNRD2, UBL4A, UFD1, URB1-DT, USP6, VXN,
WWC2-AS2, YAF2, ZBED11, ZCRB1, ZCWPW2, ZFP57, ZMYND12, ZNF233, ZNF391, ZNF641, ZNF677, ZNF74, ZNF781
